Organism: Schizosaccharomyces pombe
Source: Gene Ontology annotations
Aspect: biological process
Evidence codes: EXP inferred from experiment; IMP mutant phenotype

Genes annotated directly (2):
- mes1 (protein Mes1): involved in, IMP PMID:18331722; IMP PMID:21389117
- slp1 (ubiquitin ligase Slp1): involved in, EXP PMID:21389117

GO term: metaphase/anaphase transition of meiosis I
The cell cycle process in which a cell progresses from metaphase to anaphase as part of meiosis I.
Identifier: GO:1990949
Synonyms: meiosis I metaphase/anaphase transition
Parent terms: is a metaphase/anaphase transition of meiotic cell cycle; is a meiosis I cell cycle process
